Organism: Caenorhabditis elegans
Source: Gene Ontology annotations
Aspect: biological process
Evidence codes: IBA biological aspect of ancestor; IMP mutant phenotype

Genes annotated directly (2):
- mab-3 (Protein male abnormal 3): involved in, IMP PMID:9490411; IBA
- ceh-30 (Homeobox protein ceh-30): involved in, IMP PMID:18056428

Genes annotated directly: involved in, IBA (7):
- dmd-7 (DM domain-containing protein)
- dmd-6 (DM domain-containing protein)
- dmd-5 (Doublesex- and mab-3-related transcription factor dmd-5)
- dmd-8 (DM domain-containing protein)
- dmd-4 (Doublesex- and mab-3-related transcription factor dmd-4)
- dmd-9 (DM domain-containing protein)
- dmd-10 (Doublesex- and mab-3-related transcription factor dmd-10)

Further genes annotated to more specific terms (202):
acin-1, acn-1, ani-1, ani-2, atp-2, atx-2, bec-1, bro-1, bub-1, cacn-1, cdc-25.2, cdh-3, cdk-1, cdk-4, ced-10, ced-12, ceh-22, cki-1, cog-1, cogc-1, cogc-2, cogc-3, cogc-4, cogc-6, cogc-8,
cpz-1, csn-5, cyb-3, cyd-1, cye-1, cyl-1, dbl-1, dcr-1, dgn-1, dig-1, dmd-3, dpl-1, dpy-30, dre-1, dsh-2, eff-1, efn-4, egl-27, egl-38, egl-5, ehn-3, elf-1, eor-1, evl-20, exc-9,
fem-2, fkh-6, gale-1, git-1, gon-1, gon-14, gon-2, gon-4, grd-1, grd-2, grd-8, grd-9, hda-1, hda-2, hlh-12, hlh-2, hlh-25, hmg-1.2, hnd-1, hpl-1, hpl-2, hum-5, iff-2, ina-1, kal-1,
kin-15, kin-16, kin-30, ksr-2, lag-2, let-2, let-23, let-526, let-765, lim-7, lin-22, lin-26, lin-29, lin-3, lin-32, lin-35, lin-41, lin-44, lin-48, lin-5, lin-53, lin-59, lin-9, lon-8, mab-20,
mab-21, mab-31, mab-5, mab-9, max-2, mcm-4, mep-1, mig-17, mig-2, mig-23, mig-32, ndc-80, nekl-3, nhr-67, nob-1, nsun-1, nuo-1, old-1, old-2, pak-1, par-3, par-6, pax-3, pbrm-1, pdi-3,
pfd-1, phb-1, phb-2, pix-1, pkc-3, plx-1, plx-2, polg-1, pop-1, pro-1, ptr-1, ptr-18, ptr-2, ptr-20, ptr-23, ptr-4, pvf-1, qua-1, R09D1.12, rab-8, ram-2, ram-5, rba-1, rbd-1, ref-1,
riok-1, rnt-1, rsp-1, rsp-2, rsp-6, sel-10, sem-5, sin-3, skr-1, sma-2, sma-3, sma-4, sma-6, sma-9, smg-1, smg-2, smg-4, smg-5, smg-6, smp-1, smp-2, spat-3, spd-1, sqv-7, src-1,
sup-17, swsn-1, swsn-4, sys-1, ten-1, tra-1, tsp-12, tsp-14, uba-1, unc-129, unc-130, unc-40, unc-5, unc-51, unc-6, vab-3, ver-1, ver-3, ver-4, vrk-1, W04G5.10, wee-1.3, wrt-1, wrt-4, xnp-1,
Y50D4B.6, ztf-16

GO term: sex differentiation
The establishment of the sex of an organism by physical differentiation.
Identifier: GO:0007548
Parent terms: is a developmental process involved in reproduction
Child terms with annotated genes: development of primary sexual characteristics (95); female sex differentiation (7); male sex differentiation (116); genitalia development (37)
